Set: orc2
Organism: Homo sapiens
Source: Harmonizome dataset GeneRIF Biological Term Annotations
Set type: biological term
Association: gene-biological term associations from literature-supported statements describing functions of genes
Measurement: association by literature curation
origin recognition complex, subunit 2. The origin recognition complex (ORC) is a highly conserved six subunits protein complex essential for the initiation of the DNA replication in eukaryotic cells. Studies in yeast demonstrated that ORC binds specifically to origins of replication and serves as a platform for the assembly of additional initiation factors such as Cdc6 and Mcm proteins. The protein encoded by this gene is a subunit of the ORC complex. This protein forms a core complex with ORC3, -4, and -5. It also interacts with CDC45 and MCM10, which are proteins known to be important for the initiation of DNA replication. This protein has been demonstrated to specifically associate with the origin of replication of Epstein-Barr virus in human cells, and is thought to be required for DNA replication from viral origin of replication. Alternatively spliced transcript variants have been found, one of which is a nonsense-mediated mRNA decay candidate. [provided by RefSeq, Oct 2010] (NCBI Entrez Gene Database, 4999)

Genes (11):
- ORC6 (origin recognition complex subunit 6)
- XRCC5 (X-ray repair cross complementing 5)
- ORC4 (origin recognition complex subunit 4)
- ORC2 (origin recognition complex subunit 2)
- KAT7 (lysine acetyltransferase 7)
- PLK1 (polo like kinase 1)
- ORC3 (origin recognition complex subunit 3)
- SLC25A2 (solute carrier family 25 member 2)
- ORC1 (origin recognition complex subunit 1)
- SLC25A15 (solute carrier family 25 member 15)
- LRWD1 (leucine rich repeats and WD repeat domain containing 1)
